Set: AIM2 inflammasome complex
Species: Homo sapiens
Database: Enrichr library Jensen COMPARTMENTS
Set type: proteins located in a subcellular compartment
Resource: http://compartments.jensenlab.org/

Genes (41):
ADSL, AIM2, ATN1, BCKDHA, C3W5P5, CAMP, CARD8, CASP1, CASP8, CGAS, CTSB, EIF2AK2, ESX1, GBP2, GBP5, GRIP1, HMGB1, IFI16, IFNB1, IL18, IL1B, IL22RA2, MAPRE1, MEFV, MTHFS,
MYD88, NLRC4, NLRP10, NLRP3, PANX1, PGAM5, PYCARD, REG3G, RIGI, RIPK3, STING1, TBK1, TLR6, TLR7, TLR9, TRIM11
